transposase activity
Sus scrofa, Gene Ontology annotations

Catalysis of the transposition of transposable elements or transposons. Transposases are involved in recombination required for transposition and are site-specific for the transposon/transposable element.

Identifier: GO:0004803
Parent terms: is a catalytic activity, acting on DNA
Aspect: molecular function
Evidence codes: IBA biological aspect of ancestor; IEA electronic annotation

Genes annotated directly (2):
- PGBD5 (piggyBac transposable element derived 5): enables, IEA; IBA
- THAP9 (THAP domain containing 9): enables, IBA; IEA
